Phenotype: Focal aware seizure
Species: Homo sapiens
Database: Human Phenotype Ontology gene annotations
Description: A type of focal-onset seizure in which awareness is preserved. Awareness during a seizure is defined as the patient being fully aware of themself and their environment throughout the seizure, even if immobile.
Identifier: HP:0002349
Synonyms: Focal aware seizures; Focal seizure with retained awareness; Focal seizure without impairment of awareness; Focal seizure without impairment of consciousness or awareness; Focal seizures without impairment of consciousness or awareness; Partial seizure with retained awareness
Parent terms: is a Focal-onset seizure
Child terms with annotated genes: Focal aware motor seizure (3); Focal aware non-motor seizure (4)

Genes with this phenotype in their diseases (24):
- CNTNAP2 (contactin associated protein 2): cortical dysplasia-focal epilepsy syndrome (OMIM:610042, 3/9)
- CPA6 (carboxypeptidase A6): familial temporal lobe epilepsy 5 (OMIM:614417, 3/4)
- DEPDC5 (DEP domain containing 5, GATOR1 subcomplex subunit): Familial focal epilepsy with variable foci (ORPHA:98820, occasional)
- GABRA1 (gamma-aminobutyric acid type A receptor subunit alpha1): Dravet syndrome (ORPHA:33069, frequent)
- GABRG2 (gamma-aminobutyric acid type A receptor subunit gamma2): Dravet syndrome (ORPHA:33069, frequent)
- GJC2 (gap junction protein gamma 2): leukodystrophy, hypomyelinating, 2 (OMIM:608804, 1/5)
- GRIN2A (glutamate ionotropic receptor NMDA type subunit 2A): Developmental and epileptic encephalopathy with spike-wave activation in sleep (ORPHA:725, frequent)
- LGI1 (leucine rich glioma inactivated 1): epilepsy, familial temporal lobe, 1 (OMIM:600512, 15/30); Epilepsy with auditory features (ORPHA:101046, occasional)
- MICAL1 (microtubule associated monooxygenase, calponin and LIM domain containing 1): epilepsy, familial temporal lobe, 1 (OMIM:600512, 15/30); Epilepsy with auditory features (ORPHA:101046, occasional)
- NPRL2 (NPR2 like, GATOR1 complex subunit): Familial focal epilepsy with variable foci (ORPHA:98820, occasional)
- NPRL3 (NPR3 like, GATOR1 complex subunit): Familial focal epilepsy with variable foci (ORPHA:98820, occasional)
- PCDH19 (protocadherin 19): Dravet syndrome (ORPHA:33069, frequent)
- RELN (reelin): epilepsy, familial temporal lobe, 1 (OMIM:600512, 15/30); Epilepsy with auditory features (ORPHA:101046, occasional)
- SCN1A (sodium voltage-gated channel alpha subunit 1): developmental and epileptic encephalopathy, 6A (OMIM:607208, 1/7); Dravet syndrome (ORPHA:33069, frequent)
- SCN1B (sodium voltage-gated channel beta subunit 1): Dravet syndrome (ORPHA:33069, frequent)
- SCN2A (sodium voltage-gated channel alpha subunit 2): Dravet syndrome (ORPHA:33069, frequent)
- SCN3A (sodium voltage-gated channel alpha subunit 3): Familial focal epilepsy with variable foci (ORPHA:98820, occasional)
- SCN9A (sodium voltage-gated channel alpha subunit 9): Dravet syndrome (ORPHA:33069, frequent)
- SUPT16H (SPT16 homolog, facilitates chromatin remodeling subunit): neurodevelopmental disorder with dysmorphic facies and thin corpus callosum (OMIM:619480, 1/5)
- TBK1 (TANK binding kinase 1): Herpes simplex virus encephalitis (ORPHA:1930, occasional)
- TICAM1 (TIR domain containing adaptor molecule 1): Herpes simplex virus encephalitis (ORPHA:1930, occasional)
- TLR3 (toll like receptor 3): Herpes simplex virus encephalitis (ORPHA:1930, occasional)
- TRAF3 (TNF receptor associated factor 3): Herpes simplex virus encephalitis (ORPHA:1930, occasional)
- UNC93B1 (unc-93B1 regulator of TLR signaling): Herpes simplex virus encephalitis (ORPHA:1930, occasional)

Further genes annotated to more specific terms (4):
ALDH7A1, KCNH5, PLPBP, GAL
